Phenotype: female fusome
Species: Drosophila melanogaster
Database: FlyBase phenotype annotations (phenotypic class, or the anatomical structure affected)
Description: Fusome of the female germline stem cell or its progeny.
Identifier: FBbt:00007140
Parent terms: is a fusome; is a female-specific anatomical entity; part of germarium
Child terms with annotated genes: nurse cell fusome (14)

Genes whose perturbation gives this phenotype (6):
- ACC (Acetyl-CoA carboxylase): Acc<1> (germline clone) PMID:41309601
- aurB (aurora B): aurB<1689> PMID:23948252
- hts (hu li tai shao): hts<1> PMID:17327273
- Nup98-96 (Nucleoporin 98-96kD): Nup98-96<2288> PMID:21949861
- stl (stall): stl<unspecified> PMID:19752215
- vnc (variable nurse cells): vnc<14> PMID:20882681

Further genes annotated to more specific terms (14):
bam baz bru1 Btk CSN5 Cul5 CycA eff kel Khc Lis-1 ovo Src64B zpg
